GO term: very long-chain fatty acid biosynthetic process
Species: Aspergillus nidulans FGSC A4
Database: Gene Ontology annotations
Description: The chemical reactions and pathways resulting in the formation of a very long-chain fatty acid. A very long-chain fatty acid has an aliphatic tail containing more than 22 carbons.
Identifier: GO:0042761
Synonyms: very-long-chain fatty acid anabolism; very-long-chain fatty acid biosynthesis; very-long-chain fatty acid biosynthetic process; very-long-chain fatty acid formation; very-long-chain fatty acid synthesis
Parent terms: is a very long-chain fatty acid metabolic process; is a fatty acid biosynthetic process
Aspect: biological process
Evidence codes: IBA biological aspect of ancestor; IEA electronic annotation

Genes annotated directly (1):
- AN5861: involved in, IEA

Genes annotated directly: involved in, IBA (5):
ANIA_08117, ANIA_05000, ANIA_06435, ANIA_01968, ANIA_00981
